microRNA set: TDRD3
Species: Homo sapiens
Database: miEAA, NPInter mature

microRNAs (1):
- hsa-miR-16-1-3p
